Disease: asphyxiating thoracic dystrophy 4
Species: Homo sapiens
Database: Alliance of Genome Resources disease annotations
Description: An asphyxiating thoracic dystrophy has material basis in compound heterozygous mutation in the TTC21B gene on chromosome 2q24.
Identifier: DOID:0110088
Synonyms: ATD4; short-rib thoracic dysplasia 4 with or without polydactyly; SHORT-RIB THORACIC DYSPLASIA 4 WITH POLYDACTYLY; SRTD4
Parent terms: is a asphyxiating thoracic dystrophy; is a autosomal recessive disease; is a respiratory failure
Evidence codes: IAGP association of genotype and phenotype

Associated genes (1):
- TTC21B (tetratricopeptide repeat domain 21B): implicated, IAGP
